Organism: Caenorhabditis elegans
Source: WormEnrichr library Coexpression Predicted GO Biological Process 2018
Set type: genes predicted for the term from their co-expression with genes already linked to it

Genes (199):
F09E5.3, T25B9.9, asp-1, srf-3, pcp-4, acox-1.5, cpr-4, hyl-2, srdh-1, nhx-2, bas-1, mppa-1, asg-2, wars-1, got-1.2, Y16B4A.2, nas-37, nuo-5, vha-16, sptl-1, B0303.11, adt-2, cpz-1, cyc-1, K12H4.7,
phb-1, csq-1, fshr-1, gta-1, asp-3, C49C3.9, nstp-2, lev-11, apy-1, unc-27, Y7A5A.1, nhx-8, AC3.5, W03D8.8, aman-3, pcp-3, gsnl-1, F32H5.1, elo-2, C18B2.5, fat-6, acox-1.4, zipt-2.1, pah-1, Y32F6A.4,
haf-9, C26B9.5, drd-1, elo-6, let-754, aagr-2, aat-6, grd-5, inx-16, F56F10.1, daf-22, rpl-6, ctsa-1.2, acs-1, coq-1, ctsa-1.1, ltah-1.2, aqp-7, ech-7, zipt-13, hphd-1, vha-20, erm-1, ctsa-3.1, mlc-1,
C01B10.3, cpz-2, pcp-2, mrps-15, acox-1.2, sec-23, cnnm-2, nspg-6, gpd-2, cept-1, sqt-1, elo-1, pept-1, R07E3.1, elo-3, rps-8, cpr-5, gly-5, gas-1, spl-1, C45E5.1, mans-2, pcp-1, haao-1, mdh-1,
C31H5.6, abce-1, rpsa-1, dpy-8, F35C8.5, R102.4, mrp-3, dhcr-24, pgp-3, prdh-1, gba-1, zip-3, catp-7, strt-10, K02F3.2, eelo-2, ahcy-1, acl-7, gpd-3, pod-2, C38H2.2, folt-2, slc-17.6, ctsa-2, tdo-2,
Y41D4A.4, gcy-12, bli-3, aat-4, nduf-9, lon-3, rhr-1, kat-1, asp-5, bckd-1B, pmt-2, copg-1, rps-4, slc-36.2, tpi-1, cpr-6, asb-2, abt-4, R09F10.1, abhd-3.2, pmt-1, T16G12.1, trak-1, amt-4, T02G5.7,
fat-4, hpo-8, acdh-1, nkb-3, dhs-28, lipl-5, fce-1, act-5, haf-4, elo-5, gba-4, pfn-2, lys-1, spp-5, lon-1, C14H10.3, klf-1, tnt-2, aagr-1, asp-2, smp-2, ldp-1, kcc-1, ZC434.9, ech-5,
vha-4, pgm-1, fat-1, asp-4, itr-1, hpd-1, bcat-1, kynu-1, cyp-35A2, vha-6, dpyd-1, mxl-3, oatr-1, sqt-2, lys-2, alp-1, atad-3, gcp-2.1, ndus-8, tmem-135, ets-4, men-1, cgt-2, aqp-1

Gene list: fatty acid elongation (GO:0030497)
